Disease: autosomal dominant dyskeratosis congenita 2
Species: Xenopus tropicalis
Database: Alliance of Genome Resources disease annotations
Description: A dyskeratosis congenita that has material basis in an autosomal dominant mutation of the TERT gene on chromosome 5p15.33.
Identifier: DOID:0070016
Synonyms: DKCA2
Parent terms: is a Autosomal Dominant Dyskeratosis Congenita
Evidence codes: IEA electronic annotation

Associated genes (1):
- tert (telomerase reverse transcriptase): implicated via orthology, IEA based on TERT (Hsa)
